Organism: Homo sapiens
Source: Harmonizome dataset GeneRIF Biological Term Annotations
Set type: biological term
Association: gene-biological term associations from literature-supported statements describing functions of genes
Measurement: association by literature curation

Genes (225):
ABCA13, ABCB1, ABCC1, ACE, ADCY3, ADCY7, ADIPOQ, ADRA2A, ADRA2C, ADRB2, ADRB3, ANK3, APOE, APP, AR, ARTN, ASMT, AVP, AVPR1A, BCL9, BDNF, BICC1, C9orf72, CACNA1C, CC2D1A,
CDCA7L, CDH7, CFH, CHRM2, CLOCK, CNR1, CNR2, COMT, CREB1, CREBBP, CREM, CRHBP, CRHR1, CRHR2, CRP, CRY1, CRY2, CTLA4, CTNND2, CYP2C19, CYP2C9, CYP2D6, DAO, DAOA, DBH,
DCANP1, DDIT4, DEL22Q11.2, DISC1, DNMT1, DNMT3B, DRD1, DRD2, DRD3, DRD4, DUSP1, EGF, EHD3, ERBB3, ERBB4, ESR1, FAAH, FASN, FGFR1, FKBP4, FKBP5, FOLH1, FOSB, FREM3, GABRA2,
GABRA3, GABRB1, GABRE, GAD1, GAL, GCH1, GDNF, GFAP, GHRL, GJA1, GMIP, GNAI2, GNB1L, GNB3, GPR50, GPT, GPX1, GRIA1, GRIA2, GRIA4, GRIK3, GRIN1, GRIN2B, GRK2, GRM2,
GRM3, GRM7, GSK3B, GSR, HCN1, HSPA4, HTR1A, HTR1B, HTR2A, HTR2C, HTR5A, HTR6, HTR7, ICAM1, IDO1, IFN1@, IFNA2, IFNAR1, IGF1, IL10, IL11, IL18, IL1B, IL6, IL7,
ITIH1, ITPR1, KCNK2, KCNS1, KYAT3, LEP, LEPQTL1, LGSN, LMX1B, LRP8, LTBP1, MAOA, MAP2K1, MAPK1, MC1R, MIF, MMP10, MPO, MT-TK, MTHFR, MTNR1B, MYT1L, NEWENTRY, NGFR, NOS1,
NOS2, NOS3, NPSR1, NQO1, NR3C1, NR3C2, NRG1, NTF3, NTRK2, OGG1, OXT, OXTR, P2RX7, PAWR, PCDH17, PCLO, PCNT, PDE4B, PDLIM5, PDYN, PER3, PLA2G2A, PPARGC1A, PRKCG, PRL,
PTGS2, PTPRR, PWAR4, REEP5, REN, REST, RGS1, RGS4, RORA, RPS6KA2, S100A10, S100B, SAT1, SELP, SERPINE1, SIGMAR1, SIRT1, SLC17A6, SLC17A7, SLC18A2, SLC1A2, SLC1A3, SLC6A2, SLC6A3, SLC6A4,
SLIT3, SNAP25, SOD1, SOD2, SPI1, SST, TAAR6, TACR1, TACR2, TEF, TH, TNF, TPH1, TPH2, TREM1, TSNAX, TTR, TYROBP, USP46, VDR, VEGFA, WWC1, XBP1, YWHAE, ZBTB20

Gene set: depressive
